Organism: Homo sapiens
Source: Enrichr library Rummagene transcription factors
Set type: gene sets mined from supplementary tables of open-access papers
Resource: https://rummagene.com/

Genes (49):
MAP2K2, MAPK11, LIFR, MAP3K13, MAGEA9B, MAF, JUN, MAP3K1, MAGEA6, MAGEA3, KITLG, MAGEA8, JAK1, KDR, MAGEA10, KEL, LCK, KIT, LEF1, MAGEA2, MAGEA12, KDM6A, LYN, MAGEC2, LRRK2,
KMT2C, LTK, MAGEA11, JAK3, MAPK1, KDM5C, KMT2B, MAGEA4, JAK2, KDM5A, KEAP1, MAP2K4, KMT2A, ITK, LAG3, LIMK1, KLHL6, MAP2K1, MAGEA9, KRAS, KMT2D, MAGEA2B, MAGEA1, IRS2

Set: PMC10060982-Table1.DOCX-0-IRF4 IRF4
Study: PMC10060982
